MP_ABNORMAL_PURKINJE_CELL_DIFFERENTIATION
Mus musculus, MSigDB 2026.2.Mm, Mammalian Phenotype Ontology

atypical production of or inability to produce the neurons located at the interface of the molecular and internal granule layers of the cerebellar cortex

Exact source: MP:0008579

Members (5):
- Atp2b2 (ATPase, Ca++ transporting, plasma membrane 2)
- Gpr37l1 (G protein-coupled receptor 37-like 1)
- Nr1d1 (nuclear receptor subfamily 1, group D, member 1)
- Rora (RAR-related orphan receptor alpha)
- Skor2 (SKI family transcriptional corepressor 2)
